TG(22:1(13Z)/20:4(8Z,11Z,14Z,17Z)/18:3(6Z,9Z,12Z))
Homo sapiens, Harmonizome dataset HMDB Metabolites of Enzymes

Link: http://www.hmdb.ca/metabolites/HMDB51836
Set type: metabolite
Association: protein-metabolite associations by manual literature curation
Measurement: association by literature curation

Genes (34):
APOB, LIPF, MOGAT2, SLC27A1, APOA4, APOA1, PLB1, DGAT1, MOGAT1, LIPG, DGAT2, MOGAT3, MGLL, PNPLA4, PNPLA3, PNLIP, LIPE, CPT1A, LPL, LIPA, CETP, CEL, CPT1B, APOE, MTTP,
P4HB, LIPC, PNLIPRP2, CPT2, PNLIPRP1, CES1, CD36, APOA5, APOC3
